# monocarboxylic acid biosynthetic process (GO:0072330)

Organism: Caenorhabditis elegans
Source: WormEnrichr library Coexpression Predicted GO Biological Process 2018
Set type: genes predicted for the term from their co-expression with genes already linked to it

Genes (122):
- marc-6 (RING-type E3 ubiquitin transferase)
- hsp-6 (Heat shock protein hsp-6)
- rme-8 (J domain-containing protein)
- chc-1 (putative clathrin heavy chain 1)
- sptl-1 (Serine palmitoyltransferase 1)
- tpi-1 (Triosephosphate isomerase)
- hxk-2 (Phosphotransferase)
- tars-1 (Threonine--tRNA ligase, cytoplasmic;threonine--tRNA ligase)
- rimb-1 (Variant SH3 domain protein)
- acl-8 (Phospholipid/glycerol acyltransferase domain-containing protein)
- sti-1 (Stress-induced-phosphoprotein 1)
- qns-1 (Glutamine-dependent NAD(+) synthetase;NAD/GMP synthase domain-containing protein)
- slc-17.4 (Major facilitator superfamily (MFS) profile domain-containing protein)
- cyp-34A8 (CYtochrome P450 family)
- ser-3 (G-protein coupled receptors family 1 profile domain-containing protein)
- ech-7 (putative enoyl-CoA hydratase, mitochondrial)
- lin-41 (Protein lin-41)
- skpo-1 (Peroxidase skpo-1)
- cct-4 (T-complex protein 1 subunit delta)
- fln-1 (Calponin-homology (CH) domain-containing protein;FiLamiN (actin binding protein) homolog)
- cpl-1 (Cathepsin L-like)
- pck-2 (Phosphoenolpyruvate carboxykinase)
- npr-28 (G-protein coupled receptors family 1 profile domain-containing protein)
- F22G12.4 (ANK_REP_REGION domain-containing protein;FYVE-type domain-containing protein)
- nekl-2 (Serine/threonine-protein kinase nekl-2)
- cha-1 (Choline O-acetyltransferase)
- tsn-1 (Staphylococcal nuclease domain-containing protein 1)
- mars-1 (Methionine--tRNA ligase, cytoplasmic;tRNA-binding domain-containing protein)
- csr-1 (Piwi domain-containing protein)
- dro-1 (Protein Dr1)
- hip-1 (STI1 domain-containing protein)
- acy-4 (adenylate cyclase)
- slc-17.6 (MFS domain-containing protein;Major facilitator superfamily (MFS) profile domain-containing protein)
- K04C1.5 (non-specific serine/threonine protein kinase)
- F35F10.1 (PAW domain-containing protein)
- cnt-1 (ANK_REP_REGION domain-containing protein;Arf-GAP with coiled-coil, ANK repeat and PH domain-containing protein 2;Truncated cnt-1)
- pas-7 (Proteasome subunit alpha type-3)
- dkf-2 (Serine/threonine-protein kinase dkf-2)
- vps-35 (Vacuolar protein sorting-associated protein 35)
- pygl-1 (Alpha-1,4 glucan phosphorylase)
- rde-12 (DEAD-box ATP-dependent RNA helicase rde-12)
- mdh-1 (Malate dehydrogenase, cytoplasmic)
- col-179 (Nematode cuticle collagen N-terminal domain-containing protein)
- rpl-11.1 (Large ribosomal subunit protein uL5A)
- fat-6 (Delta(9)-fatty-acid desaturase fat-6)
- gsy-1 (Glycogen)
- unc-11 (Phosphatidylinositol-binding clathrin assembly protein unc-11)
- abhd-3.1 (AB hydrolase-1 domain-containing protein)
- cul-3 (Cullin family profile domain-containing protein;Cullin neddylation domain-containing protein;Cullin-3)
- top-3B (DNA topoisomerase)
- ocrl-1 (Rho-GAP domain-containing protein)
- vha-7 (V-type proton ATPase 116 kDa subunit a 4)
- col-178 (Nematode cuticle collagen N-terminal domain-containing protein)
- egl-21 (Carboxypeptidase E)
- nuo-5 (NADH-ubiquinone oxidoreductase 75 kDa subunit, mitochondrial)
- pck-1 (Phosphoenolpyruvate carboxykinase)
- egl-36 (Potassium voltage-gated channel protein egl-36)
- tyra-3 (G-protein coupled receptors family 1 profile domain-containing protein)
- fat-2 (Delta(12) fatty acid desaturase fat-2;Fatty acid desaturase)
- F44E7.4 (Insulin-degrading enzyme)
- nars-1 (Asparagine--tRNA ligase, cytoplasmic)
- R08F11.1 (Glycosyl-hydrolase family 116 catalytic region domain-containing protein;Non-lysosomal glucosylceramidase)
- eat-6 (Sodium/potassium-transporting ATPase subunit alpha)
- gpd-3 (Glyceraldehyde-3-phosphate dehydrogenase 3)
- vit-6 (Vitellogenin-6)
- pde-2 (putative 3',5'-cyclic phosphodiesterase pde-2)
- pifk-1A (1-phosphatidylinositol 4-kinase;PhosphoInositide Four Kinase (PI-4 Kinase))
- T04A8.7 (1,4-alpha-glucan branching enzyme)
- F11F1.1 (DUF148 domain-containing protein;SXP/RAL-2 family protein Ani s 5-like cation-binding domain-containing protein)
- rme-2 (EGF-like domain-containing protein)
- kat-1 (Acetyl-CoA acetyltransferase homolog, mitochondrial)
- aagr-2 (P-type domain-containing protein)
- cyp-33C9 (CYtochrome P450 family)
- C01F1.6 (Ankyrin repeat domain-containing protein)
- asp-4 (Aspartic protease 4)
- gbb-2 (Gamma-aminobutyric acid type B receptor subunit 2)
- Y54E2A.4 (Activating signal cointegrator 1 complex subunit 3;SEC63 domain-containing protein)
- hsp-1 (Heat shock protein hsp-1)
- egl-4 (cGMP-dependent protein kinase;cGMP-dependent protein kinase egl-4)
- sqv-4 (UDP-glucose 6-dehydrogenase)
- hipr-1 (Huntington interacting protein related 1)
- pph-5 (Serine/threonine specific protein phosphatases domain-containing protein;Serine/threonine-protein phosphatase 5)
- cyp-31A2 (CYtochrome P450 family)
- cars-1 (Cysteine--tRNA ligase, cytoplasmic)
- snet-1 (Protein snet-1)
- col-20 (Nematode cuticle collagen N-terminal domain-containing protein)
- gpd-2 (Glyceraldehyde-3-phosphate dehydrogenase 2)
- gpi-1 (Glucose-6-phosphate isomerase)
- col-42 (Nematode cuticle collagen N-terminal domain-containing protein)
- ZC266.1 (G-protein coupled receptors family 1 profile domain-containing protein)
- ears-1 (glutamate--tRNA ligase)
- spl-3 (sphinganine-1-phosphate aldolase)
- lip-1 (Dual specificity protein phosphatase lip-1)
- rps-4 (Small ribosomal subunit protein eS4)
- hsp-90 (Heat shock protein 90)
- npr-16 (G-protein coupled receptors family 1 profile domain-containing protein)
- rme-1 (Dynamin-type G domain-containing protein)
- kca-1 (Kinesin Cargo Adaptor)
- flp-1 (SQPNFLRF-amide)
- tbh-1 (Tyramine beta-hydroxylase)
- gfat-1 (glutamine--fructose-6-phosphate transaminase (isomerizing))
- acs-1 (Medium-chain acyl-CoA ligase ACSF2, mitochondrial)
- copb-1 (Coatomer subunit beta)
- kcc-2 (K+/Cl-Cotransporter)
- rabx-5 (Rab5 GDP/GTP exchange factor)
- dyn-1 (Dynamin)
- pgm-1 (phosphoglucomutase (alpha-D-glucose-1,6-bisphosphate-dependent))
- gly-2 (Alpha-1,6-mannosylglycoprotein 6-beta-N-acetylglucosaminyltransferase)
- vps-54 (Vacuolar protein sorting-associated protein 54)
- inpp-5K (Inositol polyphosphate 5-phosphatase)
- sqv-6 (Xylosyltransferase sqv-6;protein xylosyltransferase)
- cept-2 (diacylglycerol cholinephosphotransferase)
- nprt-1 (Nicotinate phosphoribosyltransferase)
- gfat-2 (glutamine--fructose-6-phosphate transaminase (isomerizing))
- cpr-6 (Cathepsin B-like cysteine proteinase 6)
- pgp-11 (P-GlycoProtein related)
- elli-1 (Enlarged germline granules protein 1)
- fat-5 (Delta(9)-fatty-acid desaturase fat-5)
- ppw-1 (Piwi domain-containing protein)
- ife-3 (Eukaryotic translation initiation factor 4E-3)
- daf-37 (G-protein coupled receptor daf-37)
- acly-1 (putative ATP-citrate synthase)
